Erythrasma
Homo sapiens, Harmonizome dataset DISEASES Text-mining Gene-Disease Association Evidence Scores 2025

Set type: disease
Association: gene-disease associations from automated text-mining of biomedical literature
Measurement: association by text-mining

Genes (12):
GFM2 MRRF GFM1 ABCC11 RNASE7 POLR1C FLG2 FLG PIP DEFB4B GJB4 IL17A
